GO term: microtubule minus-end binding
Species: Macaca mulatta
Database: Gene Ontology annotations
Description: Binding to the minus end of a microtubule.
Identifier: GO:0051011
Parent terms: is a microtubule binding
Aspect: molecular function
Evidence codes: IBA biological aspect of ancestor; IEA electronic annotation

Genes annotated directly (3):
- KANSL3 (KAT8 regulatory NSL complex subunit 3): enables, IEA
- HAUS7 (HAUS augmin like complex subunit 7): enables, IBA
- HAUS4 (HAUS augmin like complex subunit 4): enables, IBA

Genes annotated directly: contributes to, IBA (5):
TUBGCP5, TUBGCP3, TUBGCP6, TUBGCP4, TUBGCP2

Genes annotated directly: enables, IBA; IEA (4):
- CAMSAP2 (calmodulin regulated spectrin associated protein family member 2)
- CAMSAP3 (calmodulin regulated spectrin associated protein family member 3)
- NUMA1 (nuclear mitotic apparatus protein 1)
- CAMSAP1 (calmodulin regulated spectrin associated protein 1)
